Organism: Mus musculus
Source: CellMarker 2.0
Tissue: Peripheral blood
Condition: normal

Marker genes (2):
- Ncam1 (neural cell adhesion molecule 1): reported as CD56; experiment (PMID 34106206)
- Klrb1c (killer cell lectin-like receptor subfamily B member 1C): reported as NK1.1; experiment (PMID 24370645)

Cell type: Natural killer cell, Peripheral blood
Cell Ontology: CL:0000623
Papers: Tinospora cordifolia as a protective and immunomodulatory agent in combination with cisplatin against murine visceral leishmaniasis. Experimental parasitology 2013 (PMID 24370645) | VISTA is an activating receptor in human monocytes. The Journal of experimental medicine 2021 (PMID 34106206)
